# Morvan's fibrillary chorea

Organism: Homo sapiens
Source: Enrichr library Rare Diseases AutoRIF ARCHS4 Predictions
Set type: genes associated with a disease
Resource: https://amp.pharm.mssm.edu/geneshot/

Genes (200):
ABCA2, ABLIM2, ADAM11, ADCY1, ADGRB2, ADORA1, AGAP2, AK5, ANK2, APBB1, APLP1, ARHGEF25, ARHGEF4, ARNT2, ASPNAT, ATP1A2, ATP1A3, ATP1B2, ATP2B2, ATP2B3, B3GAT1, BRSK1, BSN, CA11, CABP1,
CADM2, CADM3, CALM1, CALM3, CAMK2A, CAMK2B, CAMK2N1, CAMKK2, CARNS1, CASKIN1, CCK, CDK5R2, CEND1, CHD5, CHN1, CHRM1, CLCN4, CLIP3, CLSTN3, CPLX1, CPLX2, CPNE6, DDN, DIRAS1, DIRAS2,
DLG4, DLGAP1, DLGAP3, DNAJB2, DNAJC6, DNM1, DOCK3, DTNA, EPB41L1, FAIM2, FAM131B, FAM163B, FBXL16, GABBR1, GABRA1, GABRD, GALNT17, GAS7, GDI1, GNAO1, GPRC5B, GRIN1, GRIN2A, HAPLN4, HCN2,
HPCA, HPCAL4, IDS, IQSEC3, JPH3, KCNA2, KCNC1, KCNH3, KCNJ4, KCNJ9, KCNQ2, KCNS1, KCNT1, KIAA0513, KIF1A, KIF1B, KIF3C, KIF5A, KNDC1, LGI3, LMTK3, LYNX1, MAP1A, MAP3K10, MAPK8IP1,
MAPK8IP2, MAPRE3, MAPT, MBP, MCF2L, MTURN, NAPB, NCDN, NCS1, NDRG2, NDRG4, NFASC, NGEF, NPTX1, NPTXR, NRGN, NRXN2, NYAP1, OLFM1, PACSIN1, PAQR6, PCDHGC5, PDZD4, PEX5L, PHF24,
PHYHIP, PITPNM3, PKD1, PLEKHB1, PNMA8B, PPFIA3, PPFIA4, PPP2R2C, PREPL, PRKAR1B, PRRT2, PSD, PTGDS, RAB3A, RAB6B, RAP1GAP, RAPGEF4, RASGRF1, RBFOX1, RIMS3, RP5-1187M17.10, RPH3A, RUNDC3A, SCAMP5, SCN1B,
SCN2A, SCN2B, SCN4B, SEPTIN4, SEPTIN5, SHISA4, SLC12A5, SLC17A7, SLC1A2, SLC22A17, SLC25A23, SLC6A1, SLC6A17, SLC6A7, SLC8A2, SNAP25, SNAP91, SNCB, SNPH, SPTBN4, SRCIN1, STMN3, STX1B, STXBP1, SULT4A1,
SV2A, SV2B, SYN1, SYN2, SYNGR1, SYNPR, SYP, SYT1, SYT11, TEF, THRA, TMEM151A, TMEM151B, TMEM59L, TMOD2, TOM1L2, TPPP, TUBB4A, UNC13A, UNC5A, VAMP2, VSNL1, YWHAG, YWHAH, ZNF365
